# mRNA transport

Organism: Macaca mulatta
Source: Gene Ontology annotations
Aspect: biological process
Evidence codes: IBA biological aspect of ancestor; IEA electronic annotation

The directed movement of mRNA, messenger ribonucleic acid, into, out of or within a cell, or between cells, by means of some agent such as a transporter or pore.

Genes annotated directly (1):
- SLBP (stem-loop histone mRNA binding protein): involved in, IBA; IEA

Genes annotated directly: involved in, IEA (9):
- NUP35 (nucleoporin 35)
- ZFP36 (ZFP36 ring finger protein)
- KIF5C (kinesin family member 5C)
- NXF1 (nuclear RNA export factor 1)
- QKI (QKI, KH domain containing RNA binding)
- NUTF2 (nuclear transport factor 2)
- NXF3 (nuclear RNA export factor 3)
- NXT1 (nuclear transport factor 2 like export factor 1)
- ZFP36L1 (ZFP36 ring finger protein like 1)

Genes annotated directly: involved in, IBA (5):
- FMR1 (Fragile X messenger ribonucleoprotein 1)
- FXR2 (FMR1 autosomal homolog 2)
- A0A1D5QZ54
- HNRNPA2B1 (heterogeneous nuclear ribonucleoprotein A2/B1)
- FXR1 (FMR1 autosomal homolog 1)

Further genes annotated to more specific terms (44):
CHTOP, RBM8A, DDX25, THOC5, EIF4E, MCM3AP, ZC3H11D, DDX39A, NXT2, LOC709576, PCID2, XPO1, TPR, SEM1, LOC693880, THOC7, THOC1, ALYREF, POLDIP3, THOC3, SRSF3, NCBP2, GLE1, YTHDC1, IWS1,
FYTTD1, NUP88, NUP107, NUP93, NUP85, F6W8R8, LOC706140, NUP133, ENY2, NUP160, THOC6, NUP214, RAN, DDX39B, THOC2, ZC3H11A, NCBP2L, NCBP1, EIF4A3

Identifier: GO:0051028
Parent terms: is a RNA transport
Child terms with annotated genes: mRNA export from nucleus (49)
